CBX2 (chromobox 2)
Homo sapiens, ChEA3 tissue library, circulatory

Content: genes co-expressed with the factor in samples of this tissue

Co-expressed genes (300):
BCR, CERK, MFNG, GBGT1, MMS19, MAP4K2, GRAP, GFOD2, NARF, PARVB, CDH5, ZSCAN2, N4BP3, TEAD2, STK25, ZSCAN16, MAP3K3, BCAR1, TSPAN15, B3GNT8, DIPK1B, FRAT2, CARD11, ICAM2, TRIM65,
FNDC11, ETNK2, CNTNAP3P2, SIPA1, MPST, ARSL, KANK3, NNAT, FLNB, HIP1R, ABI3, HOXA6, ZFTA, HYAL2, TDRD10, RBM15B, NRG3, ZFYVE19, SHROOM2, GIMAP6, NTAN1, SH2D3C, ACVRL1, RASIP1, EHD4,
DIPK2B, CDCA7L, PKN3, TIPE1, TLE1, SDCBP2, ME3, GPR161, NECAP2, ZNF48, RGS3, C20orf204, TAMALIN, ZC4H2, ECSCR, ADAM15, EPHB2, LYL1, EDN1, PDGFB, ATXN7L3, PKIG, RGL2, TAL1, HOXB7,
ANGPTL4, CRIP2, PPM1F, FBXL19, TXNRD2, DYNLT5, CCNJL, CCNY, FGD5, PGF, RAB15, EFNA2, BOK, FAM43A, FRAT1, CDYL2, SH3TC1, SEMA6B, DNMBP, RHOB, TLE2, ZNF581, PPP1R16B, GPR143, TNFRSF10B,
MDFI, JOSD1, PRXL2A, ARHGEF28, KDM1A, ZNF74, NAGS, OPRL1, INPP5D, BCL6B, FBLIM1, ZNF792, TRIM47, WSCD1, LYPLA2, CLDN7, UBTD1, SLC29A1, EPB41L3, PLEKHO1, XXYLT1, AK1, RGS19, CACNB3, E2F4,
CYTH2, HID1, PLD2, PRRG2, GLCE, ARVCF, BTBD6, SLC45A3, EFNA4, PRKCH, HYI, TECPR1, FLII, HTR1B, RAB3D, GNAI2, EPS8L1, FRMD4B, CLCN4, LINC03124, HAUS4, STYK1, RPUSD4, MTMR12, VILL,
ZNF282, PURG, HTRA2, LRRC8A, HS1BP3, MAPK12, ZNF496, TXNDC5, PTTG1IP, SNCAIP, GOLGA2P10, SRRM3, HOXD3, TBC1D22A, SCARF1, CARD10, FAM124B, RP11-864I4.1, TMEM102, LIMD2, VOPP1, DEPP1, THBS1, PLD1, PIM3,
DUSP6, PTPRB, MUS81, PLCG1, HHEX, MYLK2, FAR2, ERG, HCRTR1, MAPK11, GNG11, MCAM, MMRN2, PGBD1, MAP3K11, KIT, FES, VPS72, GUCD1, GALE, DEAF1, NOA1, APBB1, DDB2, DCHS1,
EDC4, RASSF2, ESAM, RP11-322E11.6, CLDN3, SH3RF3, TGFBRAP1, TMEM82, PLXNA2, BMX, TIE1, PPP1R26, TOP3B, MEX3D, APH1A, EPHB4, NOD1, IPO11, MYL6B, TINAGL1, TOMM40L, CLEC14A, RPL7A, JUP, SMURF2P1,
KCTD15, VSIG2, FAM174B, CCDC188, CASTOR2, ARAP3, RNF40, DBN1, CD2BP2, EXOC3L1, GBA2, MAML3, SPINDOC, PPP4R1, PCDH1, ECE1, TAOK2, HOXD8, AGAP3, TMEM255B, EGLN2, HOXA9, KIF26A, ZBED1, RTL10,
CDC34, WRNIP1, IGF2BP1, TRAF7, PLCB3, BCRP2, TBC1D16, PECAM1, HOXD4, TBCD, BORCS6, CRACR2B, C1orf115, INPP5K, BACE2, HOXB4, MOV10L1, ZNF79, FHOD1, PRR29, HPCAL1, UNC13B, TCF3, LRRC3, CTB-50L17.10,
RHOC, CAVIN1, TMEM25, SCN8A, ZNF71, EFNA3, ARL6IP4, FSD1, RP11-544M22.13, ISL1, ZFYVE1, F11R, RAC3, ZCCHC18, SPATA46, RFXANK, FOCAD, ARG2, ZNF205, HOXA11, DDAH2, SLC8A3, ST8SIA2, JPT1, NSD2
